Organism: Homo sapiens
Source: Rat Genome Database disease ontology annotations
Evidence codes: IAGP association of genotype and phenotype; ISS sequence or structural similarity

Genes annotated directly (2):
- CYP2U1 (cytochrome P450 family 2 subfamily U member 1): IAGP from ClinVar PMID:16783378
- FA2H (fatty acid 2-hydroxylase): IAGP from ClinVar; IAGP from OMIM; IAGP from ClinVar PMID:15337768; 15 more

Disease: hereditary spastic paraplegia 35
A hereditary spastic paraplegia that has material basis in mutation in the FA2H gene on chromosome 16q23.1.
Identifier: DOID:0110786
Synonyms: autosomal recessive spastic paraplegia 35; autosomal recessive spastic paraplegia 35, with or without neurodegeneration; autosomal recessive spastic paraplegia type 35; dysmyelinating leukodystrophy and spastic paraparesis; dysmyelinating leukodystrophy and spastic paraparesis with or without dystonia; FA2H-RELATED CONDITION
Parent terms: is a autosomal recessive disease; is a hereditary spastic paraplegia
